fibroblast activation
Canis lupus familiaris, Gene Ontology annotations

A change in the morphology or behavior of a fibroblast resulting from exposure to an activating factor such as a cellular or soluble ligand.

Identifier: GO:0072537
Parent terms: is a cell activation
Aspect: biological process
Evidence codes: IEA electronic annotation

Genes annotated directly (2):
- RGCC (regulator of cell cycle): involved in, IEA
- ULK3 (unc-51 like kinase 3): involved in, IEA
